Organism: Dictyostelium discoideum
Source: Gene Ontology annotations
Aspect: molecular function
Evidence codes: IBA biological aspect of ancestor; IEA electronic annotation; ISS sequence or structural similarity

Genes annotated directly (2):
- mproS: enables, IEA; ISS; IBA
- proS: enables, IEA; IBA

GO term: proline-tRNA ligase activity
Catalysis of the reaction: ATP + L-proline + tRNA(Pro) = AMP + diphosphate + L-prolyl-tRNA(Pro).
Identifier: GO:0004827
Synonyms: prolyl-tRNA synthetase activity
Parent terms: is a aminoacyl-tRNA ligase activity
